# CDSN

Organism: Homo sapiens
Source: Harmonizome dataset Pathway Commons Protein-Protein Interactions
Set type: interacting protein
Association: protein-protein associations from low-throughput or high-throughput protein-protein interaction data
Measurement: association by data aggregation

corneodesmosin. This gene encodes a protein found in corneodesmosomes, which localize to human epidermis and other cornified squamous epithelia. The encoded protein undergoes a series of cleavages during corneocyte maturation. This gene is highly polymorphic in human populations, and variation has been associated with skin diseases such as psoriasis, hypotrichosis and peeling skin syndrome. The gene is located in the major histocompatibility complex (MHC) class I region on chromosome 6. [provided by RefSeq, Dec 2014] (NCBI Entrez Gene Database, 1041)

Genes (498):
HNRNPH2, MARS1, PPP1CC, PDCD6, PFN2, TGM1, TUBA1C, RCBTB1, XRCC5, ERCC1, RBM34, RPL18, IRGQ, TIA1, WBP2, SRSF7, PGAM5, HNRNPL, G3BP1, KRT24, C1QBP, RRP1, TMEM160, SERPINB4, TXN,
STBD1, RPL23A, TIAL1, HSP90AB1, CAD, RPS2, KRT77, NOC3L, HYOU1, HSPA5, MIF, RPS7, RPL5, GM2A, PRPH, STRAP, CLTC, HNRNPU, IGLC1, KPNA1, RANBP2, WDR62, SNRNP200, ANKFY1, KRT13,
UBE2O, TUT4, PHB2, TSLIG3A, S100A9, RPLP2, RTRAF, S100A8, NUP50, HNRNPUL1, PLOD1, RPS10, HNRNPK, ATG4B, SMARCA4, ACTB, RPL23, DCAF1, DOK7, MDH2, RSL1D1, SF3B4, GAPDH, ATG7, RTCB,
SMARCC1, RPL12, RPL7, PACS1, RPL34, HNRNPH1, ATP5F1B, TARDBP, GTPBP4, PWP1, ELAVL1, SQSTM1, CTSA, KYAT3, ATG3, NEK9, HNF4A, HSD17B10, GARS1, RPL30, SNRPG, DPF2, HSPH1, NCAPD3, CAPZB,
HSPB1, KRT75, JUP, ATP5F1A, H2AC4, KRT78, PRDX6, PRDX4, CTPS1, MTPN, EXOSC3, TUBB, RFC1, GUCY2F, RBMXL2, CALML3, DUT, IGHA1, SNRPC, ONECUT1, SDHA, ENO1, NIPSNAP1, RPL24, FAU,
RPL27, PCMT1, SERPINH1, HSPA8, HNRNPR, SSB, HADHB, MAGED1, IGF2BP1, SEC23A, GFAP, RPL10L, RPL7A, SNRNP27, TUBB1, RPS4X, RAE1, RPL35A, GPI, GRWD1, KPNA3, HNRNPD, TIMM44, AZGP1, HSPE1,
DSG1, FTO, SERPINA1, YAE1, KRT35, PRKDC, NCBP1, RPL3, RPS25, NUDT1, DHX30, PYGL, TRIM45, SERPINB5, KRT6C, CARM1, ACAT1, ANK2, U2AF2, EEF1A1, HSPD1, TUBB4B, WDR77, SNRPD1, ATP6V1G2,
TRIM28, TAF15, HNRNPM, HSPA1B, NUP88, DNAJA1, RPL36, PURA, PAIP2, RPL31, DDX3X, EEF1B2, PPP2R3A, PRDX1, KRT1, RPL4, CCT2, RPTN, IGF2BP3, PLRG1, PUF60, VIM, PEBP1, SLC25A5, PRPF19,
H4C6, TRIM21, TCP1, FABP5, RPLP1, GPC6, RPL8, HADHA, KRT6B, SERBP1, HSPA1L, TGM3, MOV10, SRSF2, FTSJ3, NUCLEOLIN, SNRNP70, UNC80, SMARCB1, AAMP, GABARAPL2, KLK7, KRT82, HSPA7, TNRC6B,
ILF3, SRSF10, KRT85, SNRPD3, LIN7A, DHX15, ERCC4, STIP1, PPP2R1A, NBR1, IGKV1-5, RPS15A, KARS1, RPS11, NFKB1, SLX4, COPG1, TOP1, LARP1, HNRNPA2B1, RPL19, DDX24, RPL28, EWSR1, PSPC1,
SNRPE, TUFM, IMPDH2, RBM28, NAP1L1, DNAJB6, MATR3, GSTP1, PABPN1, RPS8, HNRNPA3, NPM1, PDIA3, KPNA4, PHB1, ALDH3A2, YBX3, PPIA, DSC1, RANBP9, AGO1, SRSF5, RBM4B, RPL22, IGHM,
RPS19, IPO7, PAICS, RPL6, MSH2, DAZAP1, KRT31, AHCYL1, SSR4, RPS5, LRRC15, PTBP1, PRDX3, RCN2, KRT10, HP, HNRNPC, TSR2, CKAP4, MKLN1, EFTUD2, UBC, TFG, CALR, HACD3,
THOC6, KRT6A, TMC1, AAK1, YWHAZ, EIF4A1, NOM1, ACTBL2, TF, SSBP1, PRPF38B, PRPF6, AGO2, TRA2A, PLOD3, SLC25A3, ILF2, DSG4, RBM39, LGALS3BP, SYNCRIP, DHX9, DDX21, NIPSNAP2, SRSF3,
STRBP, ENO2, HNRNPA1, CKB, UBQLN4, SPTBN1, RPS20, RPS3, TUBA4A, UBA5, WDR5, RPS18, RPL11, G3BP2, MPG, RAB11FIP5, KRT76, CCT6A, ATG16L1, DYNC1LI1, RPS6, MAP1B, PDXK, CALML5, XRCC6,
LYAR, HNRNPAB, TTBK2, SFPQ, CAND1, HNRNPDL, KRT4, PRMT1, SLX4IP, GTF3C3, CPSF6, CHTOP, SLC25A13, RPS24, RPL21, C18orf32, DHX36, BCL2L2-PABPN1, TRAP1, DOK1, DDX5, ASPRV1, RPL10A, HSP90AA1, DSP,
PKP1, PPP3CB, EEF1A2, KRT80, KHSRP, RPL14, POLR2E, FUS, RPS13, ALYREF, RO60, RPL13, KRT5, RPLP0, HNRNPA0, KRT14, TBC1D2B, CANX, ZYX, HSPA4L, KRT9, RPS9, CDC5L, DAP3, RBBP4,
SERPINB3, HSP90B1, KRT33B, SNRPA, MCCC2, H2BC13, CLTCL1, EBNA1BP2, ARG1, NAP1L4, F7, PABPC1, NEDD4, PDIA6, DGAT2L7P, H2BC21, UBR5, YBX1, H1-10, YWHAE, DLST, KRT2, SPTAN1, UBA52, MYBBP1A,
DNAJC10, KEAP1, NUP153, HSPA9, RANBP6, H1-2, NOP2, SMARCC2, CSTA, ZNF638, AHSA1, ZDHHC17, U2AF1, SMC1A, MYH11, RFC2, PABPC4, SEC24C, PHGDH, LANCL1, KRT16, VSIG8, SNRPF, HNRNPH3, SRSF4,
PRDX2, RPS17, CCT7, AHCYL2, RPL15, EEF1G, HNRNPF, DDX1, FLG2, PKM, CCT3, PFN1, SNRPD2, FLG, NUDT21, RPL10, SEC23B, PRKCI, CUL3, MYO1C, SRSF1, HSPA6, HSP90AA2P, SRSF11, KRT3,
LUC7L2, EPRS1, EEF2, RANGAP1, DDX17, UCHL5, HSPA4, RPS16, MPP2, IPO5, SNRPB, KRT71, RPL13A, NUP210, GABARAP, EIF2AK2, ACTA2, P4HB, XRN2, RPS23, ALB, AGL, RFC4

Link: http://www.ncbi.nlm.nih.gov/gene/1041
